cordinjured
Homo sapiens, Harmonizome dataset GeneRIF Biological Term Annotations

Set type: biological term
Association: gene-biological term associations from literature-supported statements describing functions of genes
Measurement: association by literature curation

Genes (12):
INSR, CRP, NAMPT, TRIM63, MSTN, FOXQ1, FOXO3, IGF1, PTGIR, SERPINA6, SHBG, EIF4EBP1
